# Slc10a4

Organism: Mus musculus
Source: miEAA, miRTarBase mature

microRNAs (3):
mmu-miR-495-3p mmu-miR-1192 mmu-miR-149-5p
